neurodevelopmental disorder with intellectual, visual, and language impairment
Homo sapiens, Rat Genome Database disease ontology annotations

An autosomal dominant intellectual developmental disorder that is characterized by these cardinal features as well as motor delay, seizures, microcephaly, and dysmorphic features and that has material basis in heterozygous mutation in the PIP5K1C gene on chromosome 19p13.

Identifier: DOID:0081466
Parent terms: is a autosomal dominant intellectual developmental disorder
Evidence codes: IAGP association of genotype and phenotype

Genes annotated directly (1):
- PIP5K1C (phosphatidylinositol-4-phosphate 5-kinase type 1 gamma): IAGP from ClinVar; IAGP from OMIM; IAGP from ClinVar PMID:37451268
